# cell migration involved in kidney development (GO:0035787)

Organism: Homo sapiens
Source: miEAA, GO Annotations indirect mature

microRNAs (34):
- hsa-miR-3156-5p
- hsa-miR-5697
- hsa-miR-6747-3p
- hsa-miR-6752-3p
- hsa-miR-335-5p
- hsa-miR-642a-5p
- hsa-miR-4313
- hsa-miR-6775-3p
- hsa-miR-4733-5p
- hsa-miR-1291
- hsa-miR-26b-5p
- hsa-miR-4668-5p
- hsa-miR-342-5p
- hsa-miR-451b
- hsa-miR-5008-5p
- hsa-miR-874-5p
- hsa-miR-1276
- hsa-miR-500a-5p
- hsa-miR-186-3p
- hsa-miR-26a-5p
- hsa-miR-6892-3p
- hsa-miR-361-3p
- hsa-miR-4465
- hsa-miR-4760-3p
- hsa-miR-501-5p
- hsa-miR-4755-5p
- hsa-miR-4446-5p
- hsa-miR-3173-5p
- hsa-miR-2276-5p
- hsa-miR-92a-3p
- hsa-miR-1297
- hsa-miR-4664-5p
- hsa-miR-5006-3p
- hsa-miR-6799-3p
